# carbohydrate phosphorylation

Organism: Aspergillus nidulans FGSC A4
Source: Gene Ontology annotations
Aspect: biological process
Evidence codes: IEA electronic annotation

The process of introducing a phosphate group into a carbohydrate, any organic compound based on the general formula Cx(H2O)y.

Genes annotated directly (2):
- ANIA_04957 (galactokinase galE): involved in, IEA
- ANIA_07995 (ribokinase): involved in, IEA

Identifier: GO:0046835
Parent terms: is a carbohydrate metabolic process; is a phosphorylation
